microRNA set: MKNK2
Species: Homo sapiens
Database: miEAA, NPInter mature

microRNAs (104):
- hsa-miR-520a-3p
- hsa-miR-20b-3p
- hsa-miR-27b-3p
- hsa-miR-27a-3p
- hsa-miR-2052
- hsa-miR-1294
- hsa-miR-1180-3p
- hsa-miR-93-3p
- hsa-miR-1283
- hsa-miR-3681-3p
- hsa-miR-524-3p
- hsa-miR-519d-3p
- hsa-miR-490-3p
- hsa-miR-548p
- hsa-miR-1260a
- hsa-miR-149-3p
- hsa-miR-193b-3p
- hsa-miR-302b-3p
- hsa-miR-129-2-3p
- hsa-miR-361-3p
- hsa-miR-324-3p
- hsa-miR-92b-3p
- hsa-miR-377-3p
- hsa-miR-106a-3p
- hsa-miR-192-3p
- hsa-miR-200b-3p
- hsa-miR-625-3p
- hsa-miR-4261
- hsa-miR-200a-3p
- hsa-miR-302c-3p
- hsa-miR-33b-3p
- hsa-miR-215-5p
- hsa-miR-520d-3p
- hsa-miR-520b-3p
- hsa-miR-561-3p
- hsa-miR-302e
- hsa-miR-216a-3p
- hsa-miR-3118
- hsa-miR-636
- hsa-miR-3119
- hsa-miR-495-3p
- hsa-miR-302a-3p
- hsa-miR-7-1-3p
- hsa-miR-617
- hsa-miR-4303
- hsa-miR-1260b
- hsa-miR-3143
- hsa-miR-4304
- hsa-miR-511-5p
- hsa-miR-9-3p
- hsa-miR-363-3p
- hsa-miR-10a-3p
- hsa-miR-590-3p
- hsa-miR-3175
- hsa-miR-4256
- hsa-miR-323a-3p
- hsa-miR-520f-3p
- hsa-miR-548e-3p
- hsa-miR-1275
- hsa-miR-153-3p
- hsa-miR-373-3p
- hsa-miR-3191-3p
- hsa-miR-608
- hsa-miR-1184
- hsa-miR-1323
- hsa-miR-372-3p
- hsa-miR-17-3p
- hsa-miR-655-3p
- hsa-miR-570-3p
- hsa-miR-3140-3p
- hsa-miR-302d-3p
- hsa-miR-548d-3p
- hsa-miR-548o-3p
- hsa-miR-106b-3p
- hsa-miR-520c-3p
- hsa-miR-3148
- hsa-miR-20a-3p
- hsa-miR-520e-3p
- hsa-miR-448
- hsa-miR-1256
- hsa-miR-193a-3p
- hsa-miR-4286
- hsa-miR-486-3p
- hsa-miR-10b-3p
- hsa-miR-126-3p
- hsa-miR-150-3p
- hsa-miR-3164
- hsa-miR-223-3p
- hsa-miR-548a-3p
- hsa-miR-33a-3p
- hsa-miR-548f-3p
- hsa-miR-4328
- hsa-miR-1224-3p
- hsa-miR-532-3p
- hsa-miR-526b-3p
- hsa-miR-548x-3p
- hsa-miR-4307
- hsa-miR-802
- hsa-miR-1304-5p
- hsa-miR-128-3p
- hsa-miR-181a-3p
- hsa-miR-134-5p
- hsa-miR-616-3p
- hsa-miR-450b-3p
